Organism: Caenorhabditis elegans
Source: Alliance of Genome Resources disease annotations
Evidence codes: IEA electronic annotation

Associated genes (1):
- zmp-5 (Peptidase metallopeptidase domain-containing protein): implicated via orthology, IEA based on MMP20 (Hsa), Mmp20 (Mmu)

Disease: amelogenesis imperfecta hypomaturation type 2A2
An amelogenesis imperfecta that has material basis in homozygous mutation in the matrix metalloproteinase-20 gene (MMP20).
Identifier: DOID:0110060
Synonyms: AI2A2; amelogenesis imperfecta hypomaturation type IIA2; amelogenesis imperfecta, pigmented hypomaturation type, 2; amelogenesis imperfecta type IIA2
Parent terms: is a autosomal recessive disease; is a Amelogenesis Imperfecta Hypomaturation Type
